microRNA set: proton transmembrane transport (GO:1902600)
Species: Homo sapiens
Database: miEAA, GO Annotations indirect mature

microRNAs (684):
hsa-let-7a-5p, hsa-let-7b-5p, hsa-let-7c-5p, hsa-let-7d-5p, hsa-let-7e-5p, hsa-let-7f-5p, hsa-let-7g-5p, hsa-let-7i-5p, hsa-miR-1-3p, hsa-miR-100-5p, hsa-miR-101-3p, hsa-miR-103a-3p, hsa-miR-106a-5p, hsa-miR-106b-5p, hsa-miR-107, hsa-miR-10a-5p, hsa-miR-1183, hsa-miR-1199-5p, hsa-miR-122-5p, hsa-miR-1224-3p, hsa-miR-1225-5p, hsa-miR-1226-3p, hsa-miR-1226-5p, hsa-miR-1227-3p, hsa-miR-1228-3p,
hsa-miR-1228-5p, hsa-miR-1229-5p, hsa-miR-1236-3p, hsa-miR-1236-5p, hsa-miR-1237-5p, hsa-miR-1238-5p, hsa-miR-124-3p, hsa-miR-1247-3p, hsa-miR-1249-5p, hsa-miR-1250-3p, hsa-miR-1250-5p, hsa-miR-125a-3p, hsa-miR-125a-5p, hsa-miR-125b-5p, hsa-miR-1260a, hsa-miR-1260b, hsa-miR-1262, hsa-miR-1266-5p, hsa-miR-1267, hsa-miR-1268a, hsa-miR-1268b, hsa-miR-1273h-5p, hsa-miR-1276, hsa-miR-1277-5p, hsa-miR-128-3p,
hsa-miR-1281, hsa-miR-1283, hsa-miR-1286, hsa-miR-1289, hsa-miR-1295b-3p, hsa-miR-1295b-5p, hsa-miR-1305, hsa-miR-130a-3p, hsa-miR-130b-3p, hsa-miR-132-3p, hsa-miR-1321, hsa-miR-1323, hsa-miR-133a-3p, hsa-miR-1343-5p, hsa-miR-138-1-3p, hsa-miR-139-3p, hsa-miR-140-3p, hsa-miR-143-3p, hsa-miR-143-5p, hsa-miR-1468-3p, hsa-miR-147a, hsa-miR-148b-3p, hsa-miR-149-3p, hsa-miR-151a-5p, hsa-miR-153-3p,
hsa-miR-1537-5p, hsa-miR-155-3p, hsa-miR-155-5p, hsa-miR-15a-3p, hsa-miR-15a-5p, hsa-miR-15b-5p, hsa-miR-16-2-3p, hsa-miR-16-5p, hsa-miR-17-5p, hsa-miR-181a-2-3p, hsa-miR-181a-5p, hsa-miR-181c-3p, hsa-miR-182-5p, hsa-miR-1827, hsa-miR-185-5p, hsa-miR-186-5p, hsa-miR-188-3p, hsa-miR-18a-3p, hsa-miR-18a-5p, hsa-miR-1909-5p, hsa-miR-190a-3p, hsa-miR-1910-3p, hsa-miR-1911-3p, hsa-miR-1912-3p, hsa-miR-1915-3p,
hsa-miR-192-3p, hsa-miR-192-5p, hsa-miR-193b-3p, hsa-miR-194-5p, hsa-miR-195-3p, hsa-miR-195-5p, hsa-miR-196a-5p, hsa-miR-196b-3p, hsa-miR-196b-5p, hsa-miR-197-3p, hsa-miR-199a-5p, hsa-miR-199b-5p, hsa-miR-19a-3p, hsa-miR-19b-3p, hsa-miR-200b-3p, hsa-miR-200c-3p, hsa-miR-203b-3p, hsa-miR-204-3p, hsa-miR-204-5p, hsa-miR-205-5p, hsa-miR-20a-3p, hsa-miR-20a-5p, hsa-miR-20b-5p, hsa-miR-211-5p, hsa-miR-2117,
hsa-miR-216a-5p, hsa-miR-216b-5p, hsa-miR-218-5p, hsa-miR-219a-1-3p, hsa-miR-219b-3p, hsa-miR-221-3p, hsa-miR-223-5p, hsa-miR-2276-5p, hsa-miR-2355-3p, hsa-miR-23b-3p, hsa-miR-24-3p, hsa-miR-2467-3p, hsa-miR-26a-1-3p, hsa-miR-26a-2-3p, hsa-miR-26a-5p, hsa-miR-26b-5p, hsa-miR-27b-5p, hsa-miR-297, hsa-miR-299-5p, hsa-miR-29b-3p, hsa-miR-301a-3p, hsa-miR-301b-3p, hsa-miR-302a-3p, hsa-miR-302a-5p, hsa-miR-302b-3p,
hsa-miR-302c-3p, hsa-miR-302d-3p, hsa-miR-302e, hsa-miR-302f, hsa-miR-3064-3p, hsa-miR-3065-3p, hsa-miR-30a-3p, hsa-miR-30a-5p, hsa-miR-30b-3p, hsa-miR-30c-1-3p, hsa-miR-30c-2-3p, hsa-miR-30c-5p, hsa-miR-30d-3p, hsa-miR-30d-5p, hsa-miR-30e-3p, hsa-miR-30e-5p, hsa-miR-3121-5p, hsa-miR-3122, hsa-miR-3124-3p, hsa-miR-3125, hsa-miR-3130-3p, hsa-miR-3130-5p, hsa-miR-3133, hsa-miR-3134, hsa-miR-3140-5p,
hsa-miR-3146, hsa-miR-3147, hsa-miR-3149, hsa-miR-3150b-3p, hsa-miR-3155a, hsa-miR-3155b, hsa-miR-3156-3p, hsa-miR-3157-5p, hsa-miR-3158-5p, hsa-miR-3160-3p, hsa-miR-3160-5p, hsa-miR-3175, hsa-miR-3177-3p, hsa-miR-3178, hsa-miR-3179, hsa-miR-3184-5p, hsa-miR-3187-3p, hsa-miR-3190-5p, hsa-miR-3195, hsa-miR-32-5p, hsa-miR-320a-3p, hsa-miR-320b, hsa-miR-320e, hsa-miR-323b-3p, hsa-miR-324-3p,
hsa-miR-324-5p, hsa-miR-329-3p, hsa-miR-331-3p, hsa-miR-335-5p, hsa-miR-339-3p, hsa-miR-33a-5p, hsa-miR-33b-3p, hsa-miR-33b-5p, hsa-miR-340-5p, hsa-miR-342-3p, hsa-miR-342-5p, hsa-miR-34a-3p, hsa-miR-34a-5p, hsa-miR-34c-5p, hsa-miR-3606-3p, hsa-miR-3609, hsa-miR-361-5p, hsa-miR-3612, hsa-miR-3613-3p, hsa-miR-3614-5p, hsa-miR-3616-3p, hsa-miR-362-3p, hsa-miR-3622a-5p, hsa-miR-3657, hsa-miR-3661,
hsa-miR-3662, hsa-miR-3664-3p, hsa-miR-3666, hsa-miR-367-5p, hsa-miR-3671, hsa-miR-3674, hsa-miR-3675-3p, hsa-miR-3678-3p, hsa-miR-3681-5p, hsa-miR-3682-5p, hsa-miR-3685, hsa-miR-3689a-3p, hsa-miR-3689b-3p, hsa-miR-3689c, hsa-miR-3689d, hsa-miR-3691-3p, hsa-miR-3692-3p, hsa-miR-3713, hsa-miR-371a-3p, hsa-miR-371b-3p, hsa-miR-372-3p, hsa-miR-373-3p, hsa-miR-374a-5p, hsa-miR-374b-5p, hsa-miR-377-5p,
hsa-miR-381-5p, hsa-miR-383-3p, hsa-miR-384, hsa-miR-3910, hsa-miR-3911, hsa-miR-3912-5p, hsa-miR-3913-5p, hsa-miR-3916, hsa-miR-3924, hsa-miR-3926, hsa-miR-3929, hsa-miR-3941, hsa-miR-3942-3p, hsa-miR-3942-5p, hsa-miR-3944-5p, hsa-miR-411-5p, hsa-miR-421, hsa-miR-423-3p, hsa-miR-423-5p, hsa-miR-424-5p, hsa-miR-4251, hsa-miR-4255, hsa-miR-4257, hsa-miR-4259, hsa-miR-4263,
hsa-miR-4265, hsa-miR-4267, hsa-miR-4269, hsa-miR-4271, hsa-miR-4273, hsa-miR-4282, hsa-miR-4284, hsa-miR-4286, hsa-miR-4289, hsa-miR-429, hsa-miR-4292, hsa-miR-4293, hsa-miR-4295, hsa-miR-4296, hsa-miR-4305, hsa-miR-4306, hsa-miR-4307, hsa-miR-4311, hsa-miR-4316, hsa-miR-4317, hsa-miR-4322, hsa-miR-4328, hsa-miR-4423-3p, hsa-miR-4425, hsa-miR-4433a-5p,
hsa-miR-4433b-3p, hsa-miR-4433b-5p, hsa-miR-4435, hsa-miR-4436a, hsa-miR-4436b-3p, hsa-miR-4446-5p, hsa-miR-4453, hsa-miR-4458, hsa-miR-4464, hsa-miR-4466, hsa-miR-4478, hsa-miR-448, hsa-miR-4480, hsa-miR-4482-5p, hsa-miR-4487, hsa-miR-4488, hsa-miR-449a, hsa-miR-449b-3p, hsa-miR-449b-5p, hsa-miR-4500, hsa-miR-4506, hsa-miR-450a-1-3p, hsa-miR-4510, hsa-miR-4511, hsa-miR-4514,
hsa-miR-4518, hsa-miR-4523, hsa-miR-4524a-3p, hsa-miR-4524a-5p, hsa-miR-4524b-3p, hsa-miR-4524b-5p, hsa-miR-4530, hsa-miR-4533, hsa-miR-4534, hsa-miR-4537, hsa-miR-4538, hsa-miR-454-3p, hsa-miR-455-3p, hsa-miR-4632-5p, hsa-miR-4640-3p, hsa-miR-4640-5p, hsa-miR-4644, hsa-miR-4646-3p, hsa-miR-4646-5p, hsa-miR-4648, hsa-miR-4649-3p, hsa-miR-4649-5p, hsa-miR-4652-3p, hsa-miR-4658, hsa-miR-4668-3p,
hsa-miR-4668-5p, hsa-miR-4669, hsa-miR-4672, hsa-miR-4676-5p, hsa-miR-4688, hsa-miR-4690-3p, hsa-miR-4691-3p, hsa-miR-4692, hsa-miR-4693-3p, hsa-miR-4695-5p, hsa-miR-4697-5p, hsa-miR-4701-3p, hsa-miR-4701-5p, hsa-miR-4703-5p, hsa-miR-4704-5p, hsa-miR-4708-3p, hsa-miR-4708-5p, hsa-miR-4709-3p, hsa-miR-4710, hsa-miR-4711-3p, hsa-miR-4713-5p, hsa-miR-4714-3p, hsa-miR-4715-3p, hsa-miR-4716-5p, hsa-miR-4717-3p,
hsa-miR-4717-5p, hsa-miR-4718, hsa-miR-4719, hsa-miR-4720-3p, hsa-miR-4722-5p, hsa-miR-4725-3p, hsa-miR-4726-3p, hsa-miR-4726-5p, hsa-miR-4727-3p, hsa-miR-4728-5p, hsa-miR-4733-5p, hsa-miR-4735-5p, hsa-miR-4739, hsa-miR-4742-3p, hsa-miR-4742-5p, hsa-miR-4744, hsa-miR-4746-3p, hsa-miR-4747-5p, hsa-miR-4748, hsa-miR-4754, hsa-miR-4755-3p, hsa-miR-4755-5p, hsa-miR-4756-3p, hsa-miR-4756-5p, hsa-miR-4758-5p,
hsa-miR-4761-3p, hsa-miR-4764-3p, hsa-miR-4765, hsa-miR-4766-5p, hsa-miR-4768-3p, hsa-miR-4768-5p, hsa-miR-4770, hsa-miR-4778-3p, hsa-miR-4778-5p, hsa-miR-4781-3p, hsa-miR-4784, hsa-miR-4786-5p, hsa-miR-4789-3p, hsa-miR-4793-5p, hsa-miR-4797-5p, hsa-miR-4804-3p, hsa-miR-484, hsa-miR-485-5p, hsa-miR-486-3p, hsa-miR-497-5p, hsa-miR-4999-5p, hsa-miR-5000-3p, hsa-miR-5003-5p, hsa-miR-5006-3p, hsa-miR-5008-5p,
hsa-miR-500a-5p, hsa-miR-501-5p, hsa-miR-5011-5p, hsa-miR-503-3p, hsa-miR-503-5p, hsa-miR-504-5p, hsa-miR-505-5p, hsa-miR-506-5p, hsa-miR-5087, hsa-miR-5091, hsa-miR-511-3p, hsa-miR-511-5p, hsa-miR-513a-3p, hsa-miR-513b-5p, hsa-miR-513c-3p, hsa-miR-515-3p, hsa-miR-516a-3p, hsa-miR-516b-3p, hsa-miR-5186, hsa-miR-5187-3p, hsa-miR-518a-5p, hsa-miR-5196-3p, hsa-miR-5196-5p, hsa-miR-519a-3p, hsa-miR-519b-3p,
hsa-miR-519c-3p, hsa-miR-519d-3p, hsa-miR-519e-3p, hsa-miR-520a-3p, hsa-miR-520b-3p, hsa-miR-520c-3p, hsa-miR-520d-3p, hsa-miR-520e-3p, hsa-miR-520g-3p, hsa-miR-520h, hsa-miR-526b-3p, hsa-miR-527, hsa-miR-539-5p, hsa-miR-542-3p, hsa-miR-544a, hsa-miR-548aa, hsa-miR-548ah-5p, hsa-miR-548aj-5p, hsa-miR-548an, hsa-miR-548ap-3p, hsa-miR-548at-5p, hsa-miR-548aw, hsa-miR-548az-5p, hsa-miR-548e-5p, hsa-miR-548f-5p,
hsa-miR-548g-5p, hsa-miR-548l, hsa-miR-548n, hsa-miR-548o-3p, hsa-miR-548s, hsa-miR-548t-3p, hsa-miR-548t-5p, hsa-miR-548u, hsa-miR-548v, hsa-miR-548x-5p, hsa-miR-550b-2-5p, hsa-miR-558, hsa-miR-5582-5p, hsa-miR-561-3p, hsa-miR-564, hsa-miR-567, hsa-miR-5685, hsa-miR-5692a, hsa-miR-570-3p, hsa-miR-5704, hsa-miR-571, hsa-miR-5739, hsa-miR-574-5p, hsa-miR-575, hsa-miR-576-5p,
hsa-miR-580-3p, hsa-miR-581, hsa-miR-583, hsa-miR-585-3p, hsa-miR-588, hsa-miR-592, hsa-miR-596, hsa-miR-597-5p, hsa-miR-601, hsa-miR-603, hsa-miR-606, hsa-miR-6077, hsa-miR-6082, hsa-miR-6086, hsa-miR-6088, hsa-miR-6127, hsa-miR-6129, hsa-miR-6130, hsa-miR-6133, hsa-miR-6134, hsa-miR-615-3p, hsa-miR-6165, hsa-miR-623, hsa-miR-627-3p, hsa-miR-629-3p,
hsa-miR-630, hsa-miR-631, hsa-miR-634, hsa-miR-642a-5p, hsa-miR-644a, hsa-miR-646, hsa-miR-6499-3p, hsa-miR-650, hsa-miR-6500-3p, hsa-miR-6501-3p, hsa-miR-6502-3p, hsa-miR-6505-5p, hsa-miR-6507-5p, hsa-miR-6509-3p, hsa-miR-651-3p, hsa-miR-6511a-5p, hsa-miR-6512-5p, hsa-miR-6513-3p, hsa-miR-6513-5p, hsa-miR-6515-3p, hsa-miR-6515-5p, hsa-miR-6516-5p, hsa-miR-652-3p, hsa-miR-665, hsa-miR-6715b-5p,
hsa-miR-6721-5p, hsa-miR-6729-5p, hsa-miR-6731-5p, hsa-miR-6732-3p, hsa-miR-6735-5p, hsa-miR-6736-5p, hsa-miR-6740-3p, hsa-miR-6740-5p, hsa-miR-6743-5p, hsa-miR-6746-5p, hsa-miR-675-3p, hsa-miR-675-5p, hsa-miR-6751-3p, hsa-miR-6753-5p, hsa-miR-6756-5p, hsa-miR-6758-3p, hsa-miR-6758-5p, hsa-miR-6760-5p, hsa-miR-6764-5p, hsa-miR-6766-5p, hsa-miR-6767-3p, hsa-miR-6768-5p, hsa-miR-6769a-3p, hsa-miR-6771-3p, hsa-miR-6771-5p,
hsa-miR-6779-5p, hsa-miR-6780a-5p, hsa-miR-6780b-5p, hsa-miR-6783-5p, hsa-miR-6785-5p, hsa-miR-6787-3p, hsa-miR-6788-5p, hsa-miR-6790-5p, hsa-miR-6791-5p, hsa-miR-6793-3p, hsa-miR-6794-3p, hsa-miR-6795-3p, hsa-miR-6797-5p, hsa-miR-6799-5p, hsa-miR-6801-5p, hsa-miR-6807-5p, hsa-miR-6808-5p, hsa-miR-6809-5p, hsa-miR-6814-5p, hsa-miR-6817-3p, hsa-miR-6822-3p, hsa-miR-6823-5p, hsa-miR-6825-3p, hsa-miR-6825-5p, hsa-miR-6826-3p,
hsa-miR-6827-5p, hsa-miR-6830-3p, hsa-miR-6830-5p, hsa-miR-6832-3p, hsa-miR-6832-5p, hsa-miR-6833-3p, hsa-miR-6838-5p, hsa-miR-6840-3p, hsa-miR-6843-3p, hsa-miR-6844, hsa-miR-6845-3p, hsa-miR-6846-5p, hsa-miR-6848-3p, hsa-miR-6848-5p, hsa-miR-6849-3p, hsa-miR-6849-5p, hsa-miR-6851-3p, hsa-miR-6851-5p, hsa-miR-6856-5p, hsa-miR-6859-5p, hsa-miR-6863, hsa-miR-6864-5p, hsa-miR-6867-3p, hsa-miR-6867-5p, hsa-miR-6872-3p,
hsa-miR-6873-3p, hsa-miR-6873-5p, hsa-miR-6875-3p, hsa-miR-6878-5p, hsa-miR-6879-5p, hsa-miR-6880-5p, hsa-miR-6881-3p, hsa-miR-6883-5p, hsa-miR-6884-5p, hsa-miR-6886-3p, hsa-miR-6892-3p, hsa-miR-6893-5p, hsa-miR-6895-5p, hsa-miR-7106-5p, hsa-miR-7110-3p, hsa-miR-7156-5p, hsa-miR-7160-5p, hsa-miR-7161-3p, hsa-miR-7161-5p, hsa-miR-7162-5p, hsa-miR-744-5p, hsa-miR-7515, hsa-miR-760, hsa-miR-765, hsa-miR-767-5p,
hsa-miR-769-3p, hsa-miR-7843-5p, hsa-miR-7845-5p, hsa-miR-7847-3p, hsa-miR-7855-5p, hsa-miR-7977, hsa-miR-8057, hsa-miR-8063, hsa-miR-8068, hsa-miR-8081, hsa-miR-8082, hsa-miR-8085, hsa-miR-8485, hsa-miR-873-3p, hsa-miR-877-3p, hsa-miR-877-5p, hsa-miR-887-5p, hsa-miR-892a, hsa-miR-892c-5p, hsa-miR-922, hsa-miR-92a-1-5p, hsa-miR-92a-3p, hsa-miR-92b-3p, hsa-miR-92b-5p, hsa-miR-93-3p,
hsa-miR-93-5p, hsa-miR-939-5p, hsa-miR-940, hsa-miR-941, hsa-miR-942-5p, hsa-miR-95-5p, hsa-miR-9500, hsa-miR-98-5p, hsa-miR-99a-5p
